Memory-phenotype CD8+ T cell(CD8-MP cell), Spleen
Mus musculus, CellMarker 2.0

Papers: Eomes identifies thymic precursors of self-specific memory-phenotype CD8+ T cells. Nature immunology 2020 (PMID 32284593)
Tissue: Spleen
Condition: normal

Marker genes (1):
- Cd44 (CD44 antigen): experiment (PMID 32284593)
